apical protein localization
Caenorhabditis elegans, Gene Ontology annotations

Any process in which a protein is transported to, or maintained in, apical regions of the cell.

Identifier: GO:0045176
Synonyms: apical protein localisation; establishment and maintenance of apical protein localization; establishment and maintenance of protein localization in apical part of cell
Parent terms: is a intracellular protein localization
Aspect: biological process
Evidence codes: IBA biological aspect of ancestor; IDA direct assay; IGI genetic interaction; IMP mutant phenotype

Genes annotated directly (11):
- chc-1 (putative clathrin heavy chain 1): involved in, IMP (has input hmr-1; occurs in hypodermal cell) PMID:25858456
- apm-1 (MHD domain-containing protein): involved in, IGI with unc-101 (has input hmr-1; occurs in hypodermal cell) PMID:25858456
- sel-2 (Putative neurobeachin homolog): involved in, IMP PMID:17215302
- unc-101 (AP-1 complex subunit mu-1-I;MHD domain-containing protein): involved in, IGI with apm-1 (has input hmr-1; occurs in hypodermal cell) PMID:25858456
- aps-1 (AP complex subunit sigma): involved in, IMP (has input hmr-1; occurs in hypodermal cell) PMID:25858456
- soap-1 (HEAT repeat-containing protein 5B): involved in, IMP (has input hmr-1; occurs in hypodermal cell) PMID:25858456
- rab-5 (small monomeric GTPase): involved in, IMP (has input hmr-1; occurs in hypodermal cell) PMID:25858456
- wts-1 (Serine/threonine-protein kinase WARTS homolog): involved in, IMP PMID:19605499
- apg-1 (AP-1 complex subunit gamma): involved in, IMP (has input hmr-1; occurs in hypodermal cell) PMID:25858456
- insc-1 (Protein inscuteable homologue C-terminal domain-containing protein): involved in, IBA
- sel-12 (Presenilin sel-12): involved in, IDA PMID:9716525
